Organism: Homo sapiens
Source: Human Phenotype Ontology gene annotations

Genes with this phenotype in their diseases (1):
- COL2A1 (collagen type II alpha 1 chain): spondyloepiphyseal dysplasia congenita (OMIM:183900)

Phenotype: Delayed calcaneal ossification
Delayed maturation and calcification of the calcaneus.
Identifier: HP:0008142
Parent terms: is a Delayed tarsal ossification; is a Abnormality of the calcaneus
